Organism: Caenorhabditis elegans
Source: Alliance of Genome Resources disease annotations
Evidence codes: IEA electronic annotation

Associated genes (1):
- klp-7 (Kinesin-like protein): implicated via orthology, IEA based on KIF2A (Hsa)

Disease: complex cortical dysplasia with other brain malformations 3
A complex cortical dysplasia with other brain malformations that has material basis in autosomal dominant inheritance of heterozygous mutation in the kinesin family member 2A (KIF2A) gene on chromosome 5q12.
Identifier: DOID:0090134
Synonyms: CDCBM3
Parent terms: is a autosomal dominant disease; is a complex cortical dysplasia with other brain malformations
